# G protein-coupled enkephalin receptor activity

Organism: Macaca mulatta
Source: Gene Ontology annotations
Aspect: molecular function
Evidence codes: IEA electronic annotation

Combining with an enkephalin, and transmitting the signal across the membrane by activating an associated G-protein. A enkephalin is a pentapeptide (Tyr-Gly-Gly-Phe-Met or Tyr-Gly-Gly-Phe-Leu) involved in regulating nociception in the body.

Genes annotated directly (1):
- OPRD1 (opioid receptor delta 1): enables, IEA

Identifier: GO:0038046
Parent terms: is a G protein-coupled opioid receptor activity; is a G protein-coupled peptide receptor activity
